MTH1 (Saccharomyces cerevisiae): relations recorded in curated interaction databases

MTH1 interacts with ABP1 (IntAct/BioGRID) [PMID 19841731]; CCR4 (BioGRID) [PMID 29158339]; LSM8 (IntAct/BioGRID) [PMID 9207794, 10900456]; NAB2 (BioGRID) [PMID 19840948]; PEX13 (IntAct/BioGRID) [PMID 19841731]; SSA1 (IntAct) [PMID 19536198].